Organism: Saccharomyces cerevisiae S288C
Source: Alliance of Genome Resources disease annotations
Evidence codes: IEA electronic annotation

Associated genes (1):
- GPH1 (glycogen phosphorylase): implicated via orthology, IEA based on PYGL (Hsa), Pygl (Mmu), Pygl (Rno)

Disease: glycogen storage disease VI
A glycogen storage disease characterized by enlargement of the liver, moderately low blood sugar, elevated levels of acetone and other ketone bodies in the blood and moderate growth retardation.
Identifier: DOID:2754
Synonyms: glycogenosis 6; Glycogenosis Type VI; glycogenosis VI; Glycogen storage disease 6; glycogen storage disease type VI; GSD6
Parent terms: is a autosomal recessive disease; is a glycogen storage disease; is a liver disease
